Organism: Homo sapiens
Source: Gene Ontology annotations
Aspect: biological process
Evidence codes: IBA biological aspect of ancestor; IDA direct assay; IEA electronic annotation; IMP mutant phenotype; TAS traceable author statement

Genes annotated directly (14):
- CTSE (cathepsin E): involved in, IDA PMID:8765029; IBA; IEA
- CTSL (cathepsin L): involved in, TAS; IEA
- CTSS (cathepsin S): involved in, IDA PMID:30612035; TAS
- CTSV (cathepsin V): involved in, TAS; IEA
- FCGR2B (Fc gamma receptor IIb): acts upstream of, TAS PMID:26683154
- HLA-DMB (major histocompatibility complex, class II, DM beta): involved in, IMP PMID:8139689; IBA; IEA
- HLA-DPA1 (major histocompatibility complex, class II, DP alpha 1): involved in, IMP PMID:20356827; IBA
- HLA-DPB1 (major histocompatibility complex, class II, DP beta 1): involved in, IMP PMID:20356827; IDA PMID:32341563; IBA
- HLA-DQB1 (major histocompatibility complex, class II, DQ beta 1): involved in, IDA PMID:32341563; IBA
- HLA-DRA (major histocompatibility complex, class II, DR alpha): involved in, IDA PMID:15265931; IBA
- HLA-DRB1 (major histocompatibility complex, class II, DR beta 1): involved in, IDA PMID:15265931; IDA PMID:32341563; IBA
- HLA-DRB3 (major histocompatibility complex, class II, DR beta 3): involved in, IDA PMID:19531622; IDA PMID:32341563; IBA
- LGMN (legumain): involved in, IDA PMID:9872320; TAS
- PIKFYVE (phosphoinositide kinase, FYVE-type zinc finger containing): involved in, IDA PMID:30612035

Genes annotated directly: involved in, IBA (9):
- HLA-DQB2 (major histocompatibility complex, class II, DQ beta 2)
- HLA-DQA1 (major histocompatibility complex, class II, DQ alpha 1)
- HLA-DOB (major histocompatibility complex, class II, DO beta)
- B2M (beta-2-microglobulin)
- HLA-DMA (major histocompatibility complex, class II, DM alpha)
- HLA-DRB5 (major histocompatibility complex, class II, DR beta 5)
- HLA-DRB4 (major histocompatibility complex, class II, DR beta 4)
- HLA-DOA (major histocompatibility complex, class II, DO alpha)
- HLA-DQA2 (major histocompatibility complex, class II, DQ alpha 2)

Genes annotated directly: involved in, TAS (4):
- CTSD (cathepsin D)
- CTSF (cathepsin F)
- DNM2 (dynamin 2)
- IFI30 (IFI30 lysosomal thiol reductase)

GO term: antigen processing and presentation of exogenous peptide antigen via MHC class II
The process in which an antigen-presenting cell expresses a peptide antigen of exogenous origin on its cell surface in association with an MHC class II protein complex. The peptide antigen is typically, but not always, processed from a whole protein.
Identifier: GO:0019886
Synonyms: exogenous peptide antigen processing and presentation via MHC class II
Parent terms: is a antigen processing and presentation of exogenous peptide antigen; is a antigen processing and presentation of peptide antigen via MHC class II
